Organism: Mus musculus
Source: miEAA, NPInter mature

microRNAs (4):
mmu-miR-302c-3p, mmu-miR-6410, mmu-miR-7a-5p, mmu-miR-7b-5p

microRNA set: NONMMUG010172
